Transcription factor: HOMEZ (homeobox and leucine zipper encoding)
Species: Homo sapiens
Database: ChEA3 tissue library, fibroblast
Content: genes co-expressed with the factor in samples of this tissue

Co-expressed genes (300):
PROM2, GBP6, WBP11P1, RP11-367E12.4, GAPDHP72, RP11-425L10.1, TMEM14B, RP11-172F4.2, PTMA, CLCN2, FOXP3, RAB4B, NUTM1, MORN3, CD40LG, ZNF602P, RP1-15D7.1, TBC1D3I, HMGB1P20, CTC-543D15.1, CTC-479C5.12, SNTG1, LILRA4, CHTOP, RP11-611O2.2,
RP11-90H3.2, RPL32P9, RP11-124L9.2, KLK1, PHKG1, CFAP68, RP11-330M2.4, GTPBP8, RPP14, ENPP3, RP11-700P18.2, ACKR2, RPS7P11, RP11-552F3.12, GPATCH4, FRA10AC1, AC104306.1, AC008132.13, RPS19P3, STRC, WSCD2, GSTM5, RNASEK-C17orf49, SMARCE1P1, YBX1P10,
BAIAP3, DFFB, TMEM236, TMEM156, HMGN2P32, ITK, CTB-31N19.4, ZNF579, SNX31, RP4-800G7.2, CCDC27, CIAO3, TRMT10B, RP11-65E22.2, SPATA31C1, TMEM14DP, YBX1P1, RP11-771F20.1, AGBL2, RFXAP, MYL6B, GSTM4, RPS27A, RP11-390M11.1, RAB13,
DNAAF6, CKS1BP3, RP11-302I18.1, TBC1D30, IFT22, DNAAF8, NACA4P, GSTT4, RPUSD3, HMGB1P45, EID2, HOXA3, CTD-2313N18.7, PPIAP29, CCT6B, NOS3, ROS1, ART4, POU5F2, FBXO40, TMEM231, RPL5P22, RP11-467I20.3, ADAM3A, ACCS,
FIMP1, CHMP4C, SPDYE21, UBOX5, RP3-342P20.2, TEKT3, RP11-434D12.1, ZC3H15, SEC61A2, RPL31P11, CAMK2A, ZNF555, RP13-585F24.1, SHISAL2A, PRND, PCMTD1, TINCR, DNAJC8P1, SPRYD3, GABPB2, DDT, TMEM53, TM4SF19, HSD17B13, AC074019.2,
FGF9, FBXL12, MUC12, HMGB1P5, KBTBD12, TMT1A, SPACA9, NLRC3, DIP2A, COL27A1, SPIRE2, TIMM8B, RP11-465N4.2, RPL5P29, ATP5MJ, LENG9, THTPA, DENND5B, NDST3, HBG1, RALBP1, RAB6D, ZNF442, SUCLG1, TVP23A,
AOC4P, RP11-701I24.1, LRRC3, CTB-47B11.1, TOMM7, HNRNPA1P74, GPS2, ZNF44, SUSD1, AAMDC, CINP, PSMF1, CC2D2A, RCVRN, RP13-130D24.1, CHCHD2P6, RPS6P20, PSMG4, RP11-305B6.1, EIF5AP2, RP11-793I11.1, E2F6, RP11-347C12.3, FAM221B, CPAMD8,
MINAR2, RPL5P4, SIGLEC8, GNPTG, YLPM1, C12orf60, RNF121, AP000281.1, TUFMP1, ZCRB1, GRK4, RPL13AP17, SETDB2, AKAP5, RPL5P5, HMGN2P46, SFT2D3, P4HA3, SPACA6, PTK2, ZNF428, DLX3, ARHGEF38, CIRSR, MRPS33,
PTCD1, TNFAIP8, TRPM3, RP11-475I24.1, CASP14, DNAH9, ZNF765, SIGLEC14, CFL1, AS3MT, NCBP3, RNF214, RP11-151F5.2, GNB1L, RPL21P119, RASGRF2, ANP32B, RP11-444E17.6, TMEM134, SOX6, FAM181B, CHFR, HSD11B1L, RP11-288H12.3, HSP90AB2P,
RAB33B, RPS4XP5, RP11-643G16.4, RPL7P11, NOA1, TCEAL4, TCTN1, NPM1P33, RP11-546B8.5, NENF, COX5A, LAMB4, ZNF589, ACP4, POP4, HOXA5, PLEKHA3, RP11-254G11.1, RHEX, FAM218A, PXYLP1, MRO, WDR13, RPL21P112, KCNG4,
TTF2, MRPL48, WDR97, NSA2, MED15P9, PTGDR2, CENPW, RP11-3D23.1, TKFC, RP11-603J24.9, PLA2G7, HOXB5, TSGA13, RHOXF2, FAR2P3, TEDDM1, IFT57, MTND4P35, C3orf62, ARMC10, TMEM223, TMEM258, MTND1P15, DZANK1, TPT1P12,
TIRAP, ATF4P3, ARL17B, SPRYD4, PI4KAP2, SIKE1, SMIM11B, ZFHX4, CTD-2290C23.2, CEP19, RPP21, PEX14, RP11-401E5.2, RP11-290O12.1, KCNK3, CYP3A4, CTD-2554C21.2, CCR6, OR7E24, SPINK1, LY75, GOLGA6L22, AC007969.5, ATP5MG, PNPLA1
